regulation of eye photoreceptor cell development (GO:0042478)
Drosophila melanogaster, FlyEnrichr library GO Biological Process GeneRIF Predicted zscore

Set type: genes predicted for the term from their co-expression with genes already linked to it

Genes (81):
drl, 18w, Wnt5, Utx, ptc, Dlish, exd, sdk, fj, dlp, alpha-Cat, Fas3, pon, CBP, Cbp80, ec, bou, fz, emc, ci, ed, grh, Chro, CtBP, egg,
stan, PlexB, Inx2, wg, hbs, numb, uif, rst, trn, N, vari, bowl, Psi, mth, ft, Inx3, Cad99C, jing, sinu, Lac, nkd, esn, gammaTub23C, pzg, shg,
Toll-7, glo, tld, ihog, noc, Doc2, Eogt, Acn, gukh, Delta, Dcp-1, ogre, wls, robo2, Tollo, fz2, Cirl, Nrx-IV, rump, Gli, pk, mav, HnRNP-K, en, Cep135,
B-H1, so, tkv, ds, heph, snRNP-U1-70K
